# heme biosynthetic process

Organism: Canis lupus familiaris
Source: Gene Ontology annotations
Aspect: biological process
Evidence codes: IBA biological aspect of ancestor; IEA electronic annotation

The chemical reactions and pathways resulting in the formation of heme, any compound of iron complexed in a porphyrin (tetrapyrrole) ring, from less complex precursors.

Genes annotated directly (2):
- A0A8I3PHD0: involved in, IBA
- FECH (ferrochelatase): involved in, IEA; IBA

Genes annotated directly: involved in, IEA (5):
- FLVCR1 (FLVCR choline and heme transporter 1)
- PGRMC1 (progesterone receptor membrane component 1)
- COX10 (cytochrome c oxidase assembly factor heme A:farnesyltransferase COX10)
- ABCB10 (ATP binding cassette subfamily B member 10)
- UROD (uroporphyrinogen decarboxylase)

Genes annotated directly: involved in, IBA; IEA (6):
ALAD ALAS1 ALAS2 HMBS PPOX CPOX

Further genes annotated to more specific terms (2):
- COX15 (cytochrome c oxidase assembly homolog COX15)
- UROS (uroporphyrinogen III synthase)

Identifier: GO:0006783
Synonyms: haem biosynthesis; haem biosynthetic process; heme anabolism; heme biosynthesis; heme formation; heme synthesis
Parent terms: is a porphyrin-containing compound biosynthetic process; is a heme metabolic process; is a pigment biosynthetic process
Child terms with annotated genes: heme A biosynthetic process (7); heme B biosynthetic process (8)
